positive regulation of DNA binding
Rattus norvegicus, Gene Ontology annotations

Any process that increases the frequency, rate or extent of DNA binding. DNA binding is any process in which a gene product interacts selectively with DNA (deoxyribonucleic acid).

Identifier: GO:0043388
Synonyms: up regulation of DNA binding; up-regulation of DNA binding; upregulation of DNA binding
Parent terms: is a positive regulation of binding; is a regulation of DNA binding
Child terms with annotated genes: positive regulation of transcription regulatory region DNA binding (2)
Aspect: biological process
Evidence codes: ISS sequence or structural similarity

Genes annotated directly: involved in, ISS (4):
Egf, Hes1, Sirt2, Txn1

Further genes annotated to more specific terms (2):
Pou4f1, Pou4f2
